# DMRTA1 (DMRT like family A1)

Organism: Homo sapiens
Source: ChEA3, GTEx co-expression library
Content: the 300 genes whose expression follows the factor's most closely across GTEx samples

Co-expressed genes (300):
ABCC6, A1CF, EHHADH, F11, SHMT1, SMLR1, AGXT, GYS2, ANGPTL3, KNG1, PROC, ITIH1, ANG, SERPINF2, PAH, F7, TFR2, CYP2C9, SCP2, ABCG8, ABCG5, MAT1A, KLKB1, F9, CYP8B1,
HMGCL, SLC27A5, ALDH8A1, CFHR2, NR1I3, XYLB, HAO1, GCKR, SERPINC1, APOH, ABCC6P1, NAT2, HABP2, APOM, PIPOX, APOA2, PLGLA, ASGR1, SERPIND1, SLC2A2, C8A, APOC4, CYP2E1, PON1, APOA5,
CYP2C18, HPN, F12, RDH16, A1BG, SLC22A7, SLC38A4, AFM, C3P1, SPRYD4, F13B, VTN, C5, APCS, F2, MASP2, SLC22A9, DMGDH, CPB2, ACSM5, APOC2, HPD, DCXR, LINC02027, CYP2D6,
GCGR, ADH6, AMBP, PLG, DPYS, HRG, HISLA, C8B, SLC22A1, SLC22A25, PON3, GLYATL1, SLC25A47, MBL2, ACSM2B, CYP4F11, AHSG, ITIH2, AKR1C4, ACSM2A, RTP3, GLYCTK, BHMT2, EXOC3L4, TTPA,
ACOT12, LINC00939, HSD17B6, CYP2C8, ASGR2, DHTKD1, PXMP2, LINC02428, C8G, LINC02499, FMO3, LIPC, ACADSB, SERPINA6, IGFALS, TDO2, TMEM220, MST1, SLCO1B3, CPS1, APOC3, DECR2, SARDH, SAA4, HGFAC,
TMPRSS6, TMEM220-AS1, HAO2, RBP4, BAAT, GBP7, SEPHS2, CPN2, CA5A, LINC01831, CYP4A11, HGD, GLTPD2, ORM2, SLC38A3, ITIH4, CYP4A22, UPB1, NPC1L1, SLCO1B1, CYP4F3, HPX, SLC10A1, STEAP3, CYP4F2,
MTARC2, CFHR4, KDM8, SLC17A2, ADH1A, AZGP1P1, SLC28A1, ACOX2, DBH-AS1, ABCC2, ABCB4, UROC1, HNF4A-AS1, SPP2, AKR1D1, UGT2B4, TTC36, FAM99B, ACAA1, PGLYRP2, ALB, HNF1A, CYP2D7, SLC25A13, CFHR1,
ADH4, GC, UGT2B10, CFHR3, C4BPB, FETUB, SERPINA7, AMDHD1, C9, ACMSD, APOF, TM4SF4, OTC, NADK2, FTCD, COLEC10, CLDN14, SERPINA11, FUOM, DNAJC22, LINC02037, SLC25A10, TTC38, UGT2B15, PLA2G12B,
RAB17, HAAO, PBLD, GLYAT, LINC01018, PROZ, AGMO, SERPINA10, LINC02362, ATF5, NAGS, LINC01558, LECT2, GCHFR, TTR, SLC13A5, LPAL2, APOC1, AFMID, ADRA1A, ASL, LINC02484, INHBC, RIDA, SLC16A13,
SLC27A2, GOLT1A, MPST, LPA, DDT, TMEM82, CYP2A6, NR0B2, SEC16B, APOA1, CFI, KMO, EVA1A, ECHS1, MLXIPL, CFHR5, ABCC6P2, PKLR, ITIH3, LBX2, INHBE, HULC, MMUT, HP, APOC1P1,
FBP1, DDTL, GGCX, CYB5A, G6PC1, TMEM176A, ARID3C, KHK, C4BPA, PCBD1, PLGLB2, LEAP2, ABCB11, C6, ACTR3C, SLC30A10, HSD11B1, TAT, NR2F6, SERPINA4, BDH1, RIPPLY1, AGXT2, AFP, GPT,
GRTP1, GRHPR, GJB1, FYB2, PANK1, C2, TIGD2, THPO, IGSF23, ECHDC2, SLC17A9, ORM1, SEC14L4, PROX1, HSD17B13, GCDH, SUOX, CES5A, LINC00870, UGT2B7, SLC22A10, BPHL, HPR, ADI1, SLCO1B7
